microRNA set: GO0035729 cellular response to hepatocyte growth factor stimulus
Species: Mus musculus
Database: miEAA, miRWalk GO mature

microRNAs (3):
- mmu-miR-146a-5p
- mmu-miR-200a-3p
- mmu-miR-206-3p
